# Senior-Loken syndrome 4

Organism: Homo sapiens
Source: Alliance of Genome Resources disease annotations
Evidence codes: IAGP association of genotype and phenotype

A Senior-Loken syndrome characterized by the association of the cystic renal disorder nephronophthisis with early-onset retinitis pigmentosa and that has material basis in homozygous mutation in the NPHP4 gene on chromosome 1p36.

Associated genes (1):
- NPHP4 (nephrocystin 4): implicated, IAGP

Identifier: DOID:0061278
Synonyms: SLSN4
Parent terms: is a Senior-Loken syndrome; is a retinitis pigmentosa
